POLR2A lung mm9
Mus musculus, Enrichr library ENCODE TF ChIP-seq 2015

Set type: target genes near binding peaks of a transcription factor in ChIP experiments
Resource: http://genome.ucsc.edu/ENCODE/downloads.html

Genes (1999):
0610030E20Rik, 1110038B12Rik, 1110038F14Rik, 1600023N17Rik, 1700003D09Rik, 1700024G13Rik, 1700101I11Rik, 1810009A15Rik, 1810012K16Rik, 1810021B22Rik, 1810030O07Rik, 1810034E14Rik, 1810044D09Rik, 1810064F22Rik, 2310030G06Rik, 2310034G01Rik, 2310057M21Rik, 2510002D24Rik, 2510039O18Rik, 2610005L07Rik, 2610028H24Rik, 2610035D17Rik, 2900060B14Rik, 2900097C17RIK, 3110040N11Rik,
4732416N19Rik, 4833412C05Rik, 4930453N24Rik, 4930455D15Rik, 4930481A15Rik, 4930515G01Rik, 4933421O10Rik, 5031439G07Rik, 5730455P16Rik, 6230400D17Rik, 6820431F20Rik, 9130401M01Rik, 9230114K14Rik, 9230116N13Rik, 9330159F19Rik, 9330175M20Rik, 9530068E07Rik, A330023F24Rik, A330076H08Rik, A930015D03Rik, AA388235, AA474331, AA543186, Aacs, Aatf,
Abca1, Abca8a, Abcb7, Abcd2, Abhd13, Abhd17a, Abraxas1, Abt1, Abtb2, Acd, Ackr2, Acot1, Acot2, Acsf3, Actc1, Actr1a, Actr1b, Actr5, Actr6, Adamts2, Adamts3, Adamtsl4, Adap2, Adcy4, Adcy7,
Adgrd1, Adh5, Adm, Adnp2, Adprs, Afap1l1, Afg2b, Afg3l2, Agrn, Ahcyl1, Ahr, Ahsa1, AI314180, AI317395, AI429214, AI464131, Airim, Ak3, Ak8, Akap17b, Akap5, Akap8l, Akr1b10, Alcam, Aldh1l1,
Aldh3b1, Aldh6a1, Alg3, Alkbh1, Alkbh7, Alox5ap, Alyref2, Ambra1, Amdhd2, Ammecr1, Amotl1, Anapc1, Anapc4, Angptl8, Ankrd12, Ankrd33b, Ankrd39, Ankrd54, Antxr2, Anxa1, Anxa9, Aox1, Ap1s1, Ap3d1, Ap5s1,
Apbb1ip, Apcdd1, Apeh, Apln, Apool, Arcn1, Arfgef2, Arhgap10, Arhgap23, Arhgap4, Arhgap42, Arhgap44, Arhgef15, Arid5b, Armc1, Armh3, Arpc3, Asap2, Ascc2, Asl, Asnsd1, Aspa, Asrgl1, Aste1, Atat1,
Atcayos, Atf2, Atf6, Atf7, Atg101, Atg12, Atg2b, Atg4b, Atg4d, Atox1, Atp1b2, Atp5f1b, Atp5mc3, Atp5me, Atp5mj, Atp5pd, Atp6v0d1, Atp6v1e1, Atp6v1h, Atp8b1, Atrx, AU041133, Avpi1, B3gnt3, B3gnt9,
B4galt2, Babam2, Bag2, Bag5, Bahcc1, Bambi, Banf1, Batf, Batf2, Baz1a, Bbs1, Bbs7, BC005624, BC016423, BC021891, BC026585, BC029722, BC031181, BC051226, BC051628, BC052040, Bcar1, Bcdin3d, Bcl3, Bdp1,
Bicdl2, Bin2, Bltp3a, Bmp4, Bmp5, Bms1, Bmyc, Bnip1, Bola1, Bpnt2, Brd1, Brf2, Brk1, Brme1, Brms1, Brms1l, Brpf1, Brpf3, Bst2, Btbd7, Btd, Bub3, C1d, C1qtnf2, C1qtnf7, C2cd4b,
C3, C7, C77370, C78339, Ca5b, Ca8, Cables2, Cabyr, Cachd1, Cad, Calhm2, Calhm5, Camk1, Camsap1, Camta2, Capn2, Capn7, Capns1, Capza2, Card6, Casp3, Castor2, Cavin3, Cbarp, Cbr4,
Cbx4, Cbx8, Ccdc112, Ccdc120, Ccdc124, Ccdc126, Ccdc191, Ccdc43, Ccdc57, Ccdc61, Ccdc66, Ccdc85a, Ccdc86, Ccdc9, Ccdc90b, Ccdc97, Ccl5, Ccnd2, Ccnh, Ccrl2, Cct6a, Ccz1, Cd19, Cd1d2, Cd24a,
Cd38, Cd3g, Cd68, Cd69, Cd79b, Cd86, Cdc123, Cdc23, Cdc42ep2, Cdc50b, Cdca7, Cdh4, Cdk16, Cdk2ap2, Cdk5rap3, Cdo1, Cds2, Cdyl2, Ceacam1, Cenatac, Cenpt, Cep20, Cep70, Cep85l, Cep89,
Cep97, Cetn2, Cfap36, Cfap53, Cfap58, Cfap65, Cfdp1, Cflar, Ch25h, Chad, Chchd3, Chd2, Chd6, Chic2, Chm, Chmp2b, Chmp4c, Chn1, Chrm2, Chst2, Chst7, Chsy1, Chtf8, Chuk, Churc1,
Cibar2, Cimip2b, Cimip2c, Cisd1, Cklf, Cldn1, Cldn15, Cldn4, Clip1, Clxn, Cmklr1, Cmpk2, Cnot11, Cnpy2, Cnr1, Cnrip1, Cnst, Coa8, Cog3, Cog6, Col13a1, Col1a1, Col27a1, Col4a5, Col5a1,
Col6a3, Colgalt2, Commd10, Commd3, Comtd1, Copb1, Copb2, Cope, Copg1, Cops3, Cops5, Copz1, Coq5, Coro1b, Cox16, Cox18, Cox19, Cox6a1, Cox6b1, Cox7a1, Cox7a2l, Cox7c, Coxfa4, Cplane2, Creb3l2,
Creb3l4, Creb5, Creg1, Crim1, Crk, Crnkl1, Crot, Crtc1, Crtc2, Crtc3, Cryz, Cs, Cse1l, Csf2, Csf2ra, Csnk1e, Cspg4, Csrnp2, Cstf1, Cstpp1, Cth, Ctla2b, Ctnnbip1, Ctsd, Cwf19l2,
Cxcl16, Cxcr5, Cxxc1, Cxxc5, Cyb5d2, Cyp27a1, Cyp2b10, Cyp2f2, Cyp2j9, Cyp2s1, Cyp3a13, Cyp4v3, Cyrib, Cytip, Cyyr1, D030056L22Rik, D17H6S53E, Dact1, Daglb, Dars2, Dcaf1, Dcaf15, Dcbld2, Dcps, Dctn3,
Dcun1d5, Ddt, Ddx1, Ddx10, Ddx19a, Ddx23, Ddx27, Ddx46, Dedd2, Dennd11, Dennd2d, Depdc7, Depp1, Deptor, Dera, Derl1, Des, Dexi, Dgat2, Dgke, Dgkq, Dgkz, Dglucy, Dhdds, Dhrs3,
Dhx33, Dhx36, Dhx37, Dhx38, Diaph1, Dipk2b, Dmac1, Dmac2, Dmap1, Dmrt2, Dnaaf4, Dnah1, Dnaja2, Dnajb6, Dnajc13, Dnajc16, Dnajc19, Dnajc2, Dnajc25, Dnajc28, Dnttip2, Dock2, Dock4, Dok3, Donson,
Dph1, Dpp8, Drap1, Drc11, Drc2, Dtd2, Dus1l, Dusp2, Dusp8, Dvl2, Dxz4, Dym, Dync2li1, Dzip3, E2f4, Ebag9, Echdc3, Ect2l, Edc3, Edc4, Ednra, Eeig1, Eeig2, Efcab6, Eid2,
Eif2ak3, Eif2d, Eif2s1, Eif2s3x, Eif2s3y, Eif3c, Eif3g, Eif3h, Eif3m, Elapor2, Elf3, Eln, Eloa, Emc1, Emc2, Emc4, Emc9, Enah, Enc1, Engase, Entrep3, Ep400, Hlf, Epb41, Nbl1,
Epb41l4aos, Epha4, Ephb3, Epn3, Eps8l1, Eps8l2, Eral1, Erap1, Ercc2, Erg28, Ern1, Erp44, Esrra, Esyt1, Esyt3, Etaa1, Etfa, Ets1, Etv5, Evi2a, Evi2b, Evpl, Exoc2, Exoc4, Exosc2,
Exosc3, Ezh2, F8a, Fabp3, Fabp5, Fadd, Fads2, Fam110c, Fam13c, Fam162b, Fam3c, Fam76b, Farsa, Farsb, Fastkd5, Fbn1, Fbrsl1, Fbxl17, Fbxl6, Fbxl7, Fbxo25, Fbxo28, Fbxo31, Fbxo33, Fbxo4,
Fbxo44, Fcf1, Fdx1, Fgf1, Fgf7, Fgfbp1, Fgfrl1, Fhl1, Fhl4, Fibin, Fis1, Fitm2, Fkbp4, Fkbp7, Fkbpl, Fktn, Flad1, Fli1, Flvcr1, Fmnl1, Fn1, Fnbp1l, Fndc3a, Fntb, Fosb,
Fra10ac1, Frmd8, Frs2, Fryl, Fscn1, Fsd1l, Fstl1, Fstl3, Furin, Fxr2, Fzd1, Fzd3, Fzd7, Gab3, Gabre, Gabrp, Gadd45a, Gadd45gip1, Galnt11, Galnt18, Ganab, Gata3, Gata5, Gatd3a, Gba1,
Gbf1, Gbp5, Gbp9, Gch1, Gclc, Gcsh, Gde1, Rgs16, Gdf15, Gdpgp1, Gemin6, Gemin7, Gemin8, Get1, Gfm1, Gfra2, Gfus, Ggact, Ggct, Ghdc, Gimap8, Gins3, Gins4, Gipc2, Gjb2, Gk5,
Glod4, Glp1r, Glrx3, Gls, Gltp, Gm10778, Gm12191, Gm12669, Gm19710, Gm20257, Gm38431, Gm4532, Gm6644, Gm9054, Gna15, Gnb1, Gnb1l, Gng11, Gnmt, Gnpda2, Gorab, Gosr1, Got2, Gpatch3, Gpd1,
Gphr, Gpihbp1, Gpn3, Gpr132, Gpr137b-ps, Gpr155, Gpr39, Gprasp3, Gprin3, Gpsm2, Gpx8, Gramd2b, Grb14, Grb2, Grcc10, Grem2, Grhl1, Grina, Grpel1, Grsf1, Grwd1, Gsdmd, Gstm2, Gstm5, Gtf2f2,
Gtf2h4, Gtf3c1, Gtf3c3, Gtf3c6, Gusb, H1f1, H1f5, H2-Aa, H2-Eb2, H2-K2, H2-Q5, H2-Q6, H2-Q8, H2-T10, H2-T22, H2-T23, H2ac13, H2ac15, H2ac7, H2az1, H2bc11, H2bc12, H2bc14, H2bc9, H3c1,
H3c10, H3c11, H3c4, H4c1, H4c11, H4c2, H4c6, H4c9, H6pd, Hacl2, Hadh, Hadhb, Haghl, Harbi1, Hat1, Haus5, Haus6, Hcar2, Hccs, Hdac1, Hdac11, Hdac8, Hddc3, Hdhd5, Heatr3,
Hdc, Hectd4, Helz, Hemk2, Herpud2, Hibadh, Hic1, Hic2, Hif1an, Higd2a, Hikeshi, Hint2, Hira, Hirip3, Hk2, Hkdc1, Hmbox1, Hmbs, Hmces, Hmcn1, Hmgxb4, Hnrnpd, Cpd, Hook1, Hs3st3a1,
Hs3st3b1, Hs6st1, Hsbp1, Hsd17b10, Hsd17b8, Hsf1, Hsp90b1, Hspa12a, Hspa1a, Hspbp1, Hspg2, Hus1, Hyls1, Ice2, Icosl, Idh3a, Idh3b, Ids, Ier5l, Iffo1, Ifi30, Ifit1bl2, Ifit2, Ifitm2, Ifngr2,
Ift172, Ift46, Ift52, Ift54, Ift56, Igsf3, Igsf6, Igsf9b, Igtp, Il10ra, Il33, Il34, Il4ra, Il6ra, Ildr1, Ilf2, Impact, Inip, Inpp1, Inpp5a, Inpp5f, Inppl1, Ipo11, Ipo8, Iqub,
Ireb2, Irf2bp1, Irf3, Irgc, Irs3, Irx1, Iscu, Itga7, Itga8, Itgax, Itk, Itm2a, Itsn1, Ivd, Jak2, Jpt1, Kansl2, Kantr, Kat5, Kat8, Katnal1, Kbtbd6, Kcna3, Kcne4, Elk1,
Kcnk5, Kcnn3, Kcnq1ot1, Kctd17, Kctd3, Kdelr1, Kdm1a, Kdm2a, Kdm3a, Kdm5d, Kdr, Khsrp, Kif1b, Mpp1, Klf5, Klhl11, Klhl12, Klhl13, Klhl29, Klhl36, Kpna1, Krt18, Krt19, Krt8, Krt80, Krtcap2,
Kti12, L3mbtl2, Lamb1, Lamb3, Lamp3, Laptm5, Large2, Lcn2, Ldaf1, Ldhd, Letm1, Lgmn, Lgr4, Limk1, Lipg, Lipt2, Tbx1, Llgl2, Lmbrd1, Lmbrd2, Lnx1, LOC100503496, Lonp1, Lpin1, Lrat,
Lratd1, Lrig1, Lrig2, Lrmda, Lrp12, Lrp4, Lrp6, Lrpap1, Lrrc41, Lrrc59, Lrrc8c, Lrrc8d, Lsm11, Lsm14b, Lsm5, Lsm7, Lss, Lurap1l, Lynx1, Lypd2, Lypla2, Lysmd3, M6pr, Madd, Mafb,
Mafg, Magee1, Magoh, Magohb, Mamdc2, Maml3, Maob, Map2k4, Map2k5, Map2k6, Map3k2, Map4k4, Mapk1ip1l, Mapk8, Mapre3, MARC2, Marchf2, Marchf5, Mcat, Mcm6, Mcmbp, Mcrip2, Mctp2, Mcts1, Mcu,
Mdm4, Me2, Mecr, Med13, Med17, Med18, Med24, Med25, Med27, Med4, Meg3, Mettl15, Mettl16, Mettl21a, Mettl21e, Mettl22, Mettl27, Mettl28, Mettl3, Mettl5, Mettl6, Mettl9, Mfap1a, Mfap1b, Mfap5,
Mff, Mfng, Mfsd1, Mfsd2a, Mfsd6l, Mfsd8, Mib1, Micu1, Mid1, Mideas, Mier2, Mif, Miga1, Mipep, Mir100hg, Mir21a, Mir223, Mir484, Mir503hg, Mir5122, Mir5133, Mitf, Mknk1, Mkrn3, Mks1,
Mlc1, Mlph, Mlx, Mmadhc, Mmgt1, Mnat1, Moap1, Morc4, Morn4, Mphosph6, Mpv17, Mpv17l, Mr1, Mrgprf, Mrpl10, Mrpl13, Mrpl21, Mrpl22, Mrpl35, Mrpl42, Mrpl50, Mrpl58, Mrps10, Mrps12, Mrps14,
Mrps18a, Mrps18c, Mrps30, Mrps5, Mrps6, Mrtfb, Mms19, Ms4a4d, Msh2, Msrb3, Msx1, Mtcl1, Mterf2, Mterf4, Mtif3, Mtln, Mtmr9, Mtr, Mtrex, Mtss1, Mtss2, Mtx3, Muc1, Mustn1, Mvb12a,
Mxi1, Mycbp2, Mycn, Myl9, Mylip, Myo10, Mzb1, Mzt2, Nabp2, Naip2, Nap1l1, Napg, Nbea, Ncbp3, Nceh1, Ncf4, Ncln, Ncoa5, Ndfip1, Ndufa10, Ndufa8, Ndufab1, Ndufaf1, Ndufb10, Ndufb6,
Ndufb8, Ndufc1, Nebl, Nedd9, Nek1, Nek5, Nemp1, Nes, Neurl1b, Nfatc1, Nfatc2, Nfatc2ip, Nfe2, Nfib, Nfxl1, Ngfr, Nhlrc1, Nhlrc3, Nhsl1, Ninj1, Nipsnap1, Nkapl, Nkrf, Nle1, Nlk,
Nmd3, Nme4, Nmnat1, Nmt2, Noazfp, Nob1, Arc, Nop10, Nop53, Nop58, Nos3, Notch3, Npc1, Nploc4, Npr1, Nprl3, Nptxr, Nqo1, Nr1h2, Tec, Nrip1, Nrros, Nrtn, Nsfl1c, Nsg1,
Nsun5, Nt5c, Ntaq1, Ntmt1, Ntn4, Nudt18, Nudt21, Nudt6, Nup205, Nup50, Nup98, Nupr1, Oaf, Odad2, Ofd1, Ogfrl1, Ogt, Olr1, Oma1, Oplah, Opn3, Orai1, Orc5, Ormdl3, Osbp,
Osgin1, Otud3, Otulin, Ovca2, Ovol1, Oxld1, Oxsr1, P2ry1, P2ry2, Pabir2, Pacc1, Pacrgl, Paf1, Pak2, Palm, Pam16, Papolg, Paqr3, Paqr8, Parail, Parg, Parm1, Parp1, Parp14, Parp2,
Parvg, Pawr, Pbdc1, Pcdh19, Pcdhgc3, Pcgf1, Pcgf6, Pcsk5, Pcyt2, Pdcd10, Pdcd2, Pdcd2l, Pdcd5, Pdcl3, Pde3b, Pde6d, Pde7a, Pdgfa, Pdgfrb, Pdha1, Pdhb, Pdia6, Pdk4, Pdrg1, Pdzd11,
Pear1, Pebp1, Pecam1, Peg3, Pelp1, Perp, Pex11a, Pex14, Pfdn1, Pfdn2, Pfkp, Pgcka1, Pglyrp1, Phf14, Phldb1, Phlpp1, Pi4kb, Pias1, Pias4, Pierce1, Piezo1, Piezo2, Pigu, Pik3ap1, Pik3r4,
Pim2, Pin1, Pip4k2b, Pip5k1a, Pisd, Pitpnc1, Pkdcc, Pla2g2c, Plagl2, Plat, Plcb3, Plcd1, Plcg1, Plcg2, Plek2, Plekhd1os, Plekhf1, Plekhg3, Plekhm1, Plekho2, Plin3, Plin5, Plk3, Plk4, Plpp2,
Pls1, Plvap, Plxna3, Plxna4, Pmaip1, Pmepa1, Pml, Pmpcb, Pnma1, Pnpt1, Poglut1, Polb, Polh, Polr1f, Polr2e, Polr2f, Polr2g, Polr3a, Polr3c, Polr3h, Pomk, Pon3, Pop1, Postn, Pot1b,
Pou2af3, Ppa1, Ppan, Ppdpf, Ppic, Ppid, Ppie, Ppif, Ppil1, Ppl, Ppm1l, Ppme1, Ppp1r13b, Ppp1r14a, Ppp1r16a, Ppp1r1b, Ppp2cb, Ppp3cc, Ppp4c, Ppp4r2, Pprc1, Pqbp1, Praf2, Prcc, Prdm1,
Prdm8, Prelid1, Prelid2, Prep, Prickle1, Prkar2b, Prkca, Prkcd, Prkcsh, Prkn, Prmt3, Prmt8, Prob1, Prodh, Prorp, Prpf18, Prpsap1, Prpsap2, Prr14l, Prrc1, Prrc2b, Prrx1, Prxl2a, Prxl2b, Psip1,
Pskh1, Psma4, Psma5, Psma7, Psmb1, Psmb3, Psmb4, Psmb5, Psmb7, Psmb9, Psmc5, Psmd12, Psmd4, Psmd6, Psme1, Psme3, Psmg1, Psmg2, Psmg3, Pspc1, Ptgdr2, Ptgis, Ptgr1, Ptpn22, Ptprg,
Ptprm, Ptpru, Ptprv, Ptrh1, Pts, Pus3, Pus7, Pwwp3b, Pxmp4, Pxylp1, Pygb, Pygm, Qpctl, Qtrt1, Rab11fip1, Rab19, Rab26os, Rab28, Rab29, Rab32, Rab3d, Rab3ip, Rab42, Rab5c, Rab7b,
Rabepk, Rabl6, Rad18, Rad23a, Rad51ap2, Rad9b, Ralgapa1, Ralgapa2, Rap1a, Rap2c, Rarres2, Rasa2, Rasd1, Rasgrp1, Rasl11b, Rassf3, Rassf5, Raver1, Raver2, Rbak, Rbfa, Rbis, Rbl2, Rbm17, Rbm4,
Rbmxl1, Rce1, Rdh13, Rec8, Rem1, Rer1, Rest, Retsat, Rev1, Rev3l, Rex1bd, Rfc5, Rflna, Rftn2, Rgl1, Rgs19, Rgs4, Rhbdl3, Rhov, Ring1, Rint1, Ripk2, Ripk4, Rmp24, Rnaseh2a,
Rnd1, Rnd3, Rnf111, Rnf121, Rnf122, Rnf135, Rnf144a, Rnf168, Rnf169, Rnf181, Rnf2, Rnf225, Rnps1, Rp2, Rpe, Rpl11, Rpl22, Rpl22l1, Rpl32, Rpl4, Rpl7, Rpl7a, Rpl7l1, Rps10, Rps18,
Rps19bp1, Rps26, Rps27l, Rps6ka5, Rpsa, Rptor, Rpusd3, Rrp36, Rrp9, Rsl24d1, Rsu1, Rtel1, Rtl6, Rtl8b, Rtl8c, Rtraf, Rxylt1, S100a14, S100a16, Saal1, Sack1d, Sacm1l, Sae1, Samd10, Samd4,
Samd5, Samsn1, Samtor, Sap18, Sap18b, Sap30bp, Sardh, Sart3, Sash3, Scamp1, Scamp3, Scarf1, Scel, Scfd1, Scn1b, Scn7a, Scnn1g, Scrib, Scrn1, Scx, Scyl2, Sdhaf1, Sdhaf3, Sec11c, Sec13,
Sec14l2, Sec16b, Sec61a2, Selenon, Selenoo, Sema3g, Sema7a, Senp2, Senp5, Sephs2, Sepsecs, Serpina3h, Serpinb1a, Serpinb8, Serpine1, Sertad2, Sertad3, Setdb1, Sf3a3, Sf3b5, Sftpd, Sgpp2, Sgta, Sh2b2, Sh2b3,
Sh3bp5, Sh3gl2, Sh3glb2, Sh3pxd2a, She, Shisa4, Shpk, Sigmar1, Simc1, Sin3a, Sirt4, Sirt7, Ska2, Slbp, Slc12a2, Slc15a4, Slc16a1, Slc16a10, Slc17a5, Slc18b1, Dda1, Slc1a1, Slc22a23, Slc23a3, Slc25a17,
Slc25a3, Slc25a42, Slc25a46, Slc25a5, Slc26a9, Slc27a4, Slc29a3, Slc2a8, Slc30a1, Slc30a4, Slc35b1, Slc35d1, Slc36a1, Slc38a7, Slc41a2, Slc43a1, Slc46a3, Slc49a3, Slc5a3, Slc75a1, Slc7a4, Slc7a5, Slc9a1, Slco3a1, Slfn3,
Slfn5, Slx1b, Smad1, Smad4, Smc2os, Smg8, Smim10l2a, Smim8, Smpd2, Smpd4, Sms, Smug1, Smyd2, Smyd3, Snai1, Snai2, Snapc1, Snapin, Sned1, Snhg15, Snhg16, Snhg17, Snhg5, Snhg7, Snrnp200,
Snrnp27, Snrpb, Snrpd2, Snrpf, Snupn, Snw1, Snx15, Snx22, Snx27, Snx4, Snx6, Sobp, Socs1, Socs5, Sod1, Sord, Sos1, Sos2, Sowahb, Sox2, Sox21, Sox4, Sp100, Sp6, Spata2l,
Spata7, Spats2, Spcs2, Specc1, Spi1, Spr, Spry1, Spryd4, Spsb1, Sptlc1, Sptlc2, Srek1ip1, Srf, Srpk1, Srpk2, Srprb, Srrd, Ssh3, Ssr2, Ssr3, St3gal6, Stam2, Stap2, Stard4, Stard7,
Stat2, Steap4, Stk17b, Stk26, Stmnd1, Stn1, Stoml2, Stt3a, Stx1a, Stx8, Stxbp2, STXBP3A, Stxbp6, Sugp2, Sumf1, Sumo1, Supt5, Supt6, Supv3l1, Surf2, Suz12, Syn3, Synj1, Synm, Synpo2,
Synrg, Taco1, Tacstd2, Tada2a, Taf10, Taf11, Taf2, Taf3, Taf4b, Taf5, Taf6, Taf8, Tal1, Tapt1, Tarbp1, Tasp1, Tbc1d20, Tbc1d22b, Tbca, Tbcel, Tbl2, Tbrg1, Tc2n, Tcaf1, Tcaf2,
Tcf21, Tcf23, Tcf7l2, Tcof1, Tcp1, Tctn3, Tead1, Tent5b, Tent5c, Terc, Terf1, Tex2, Tex26, Tex30, Tfam, Tfb1m, Tfpt, Tgfb2, Tgfbr1, Tgif2, Thada, Thbs1, Them6, Themis2, Thoc7,
Thrb, Thrsp, Thumpd1, Thumpd2, Tigd3, Timm44, Timm50, Timm9, Tinf2, Tipin, Tjp2, Tll1, Tma16, Tma7, Tmbim4, Tmed1, Tmed10, Tmed4, Tmed8, Tmeff1, Tmem106b, Tmem119, Tmem120a, Tmem125, Tmem132d,
Tmem143, Tmem161a, Tmem177, Tmem209, Tmem214, Tmem231, Tmem238, Tmem245, Tmem252, Tmem38a, Tmem41b, Tmem43, Tmem45a, Tmem64, Tmem67, Tmem69, Tmem79, Tmem86a, Tmem88, Tmt1a, Tmub2, Tmx2, Tmx4, Tnf, Tnfrsf12a,
Tnfrsf1a, Tnfrsf1b, Tnfrsf23, Tnks, Tnpo3, Toe1, Tomm34, Tomm7, Top2b, Tor1b, Tor3a, Tpcn1, Tpcn2, Tpd52l2, Tpm1, Tpp1, Tra2b, Tradd, Traf2, Trappc11, Trappc2b, Trappc2l, Trappc6a, Trappc6b, Trarg1,
Trim3, Trim45, Trim47, Trnp1, Trub2, Tsc22d3, Tsfm, Tsn, Tspan1, Tspan13, Tspan14, Tspan15, Tspan18, Tspan2, Tspan31, Tsr3, Tstd3, Ttc1, Ttc21b, Ttc36, Ttc5, Ttll4, Tuba4a, Tubb6, Tubgcp3,
Tufm, Tuft1, Twf1, Tyrobp, U2af1l4, Uaca, Uap1l1, Ubac1, Ubap2l, Ube2a, Ube2b, Ube2h, Ube2l3, Ube2n, Ube2o, Ube2q1, Ube2v1, Ube2v2, Ube3c, Ube4b, Ubqln2, Ubr4, Ubxn6, Ucp3, Ufl1,
Ufsp1, Ufsp2, Uggt1, Uggt2, Uhmk1, Umps, Unc119, Unc13b, Upk1b, Uqcc2, Urm1, Ushbp1, Uso1, Usp10, Usp15, Usp27x, Usp30, Usp39, Usp40, Usp54, Ust, Utp11, Utp15, Utp25, Utp6,
Uvrag, Uxt, Vac14, Vamp1, Vapb, Vat1, Vcf2, Vcpip1, Vill, Vps13a, Vps13b, Vps25, Vps28, Vps37c, Vps39, Vps4a, Vps53, Vta1, Wbp2, Wdfy3, Wdr18, Wdr26, Wdr31, Wdr44, Wdr46,
Wdr6, Wdr7, Wdr70, Wdr74, Wdr91, Wfdc2, Wfdc8, Whamm, Wipf1, Wipi1, Wnt9a, Xab2, Xpa, Xpnpep3, Xpo6, Ybx3, Yme1l1, Ythdf1, Zbtb22, Zbtb33, Zbtb43, Zbtb49, Zc3h10, Zc3h11a, Zc3h15,
Zc3h3, Zc3hc1, Zcchc17, Zcrb1, Zdhhc18, Zdhhc20, Zdhhc6, Zfand1, Zfp106, Zfp108, Zfp12, Zfp133-ps, Zfp146, Zfp157, Zfp169, Zfp182, Zfp2, Zfp248, Pex1, Zfp292, Zfp300, Zfp324, Zfp35, Zfp354a, Zfp369,
Zfp426, Zfp449, Zfp458, Zfp472, Zfp493, Zfp511, Zfp52, Zfp526, Zfp60, Zfp612, Zfp641, Zfp658, Zfp661, Zfp704, Zfp707, Zfp746, Zfp747, Zfp747l1, Zfp763, Zfp764, Zfp770, Zfp810, Zfp85os, Zfp871, Zfp873,
Zfp874b, Zfp938, Zfp945, Zfp948, Zfp952, Zfp964, Zfp974, Zfp994, Zfpl1, Zfr, Zfr2, Zfta, Zfyve1, Zhx3, Zkscan6, Zmym1, Zmynd10, Zscan26, Zswim3, Zwint, Zyg11b
